# MMADHC

Organism: Homo sapiens
Source: miEAA, NPInter mature

microRNAs (32):
- hsa-miR-3201
- hsa-miR-122-3p
- hsa-miR-4292
- hsa-miR-106b-3p
- hsa-miR-3143
- hsa-miR-487a-3p
- hsa-miR-141-3p
- hsa-miR-190a-5p
- hsa-miR-3125
- hsa-miR-223-3p
- hsa-miR-331-3p
- hsa-miR-10a-3p
- hsa-miR-190b-5p
- hsa-miR-151a-3p
- hsa-miR-4308
- hsa-miR-154-3p
- hsa-miR-323a-3p
- hsa-miR-765
- hsa-miR-10b-3p
- hsa-miR-9-3p
- hsa-miR-409-3p
- hsa-miR-630
- hsa-miR-592
- hsa-miR-200a-5p
- hsa-miR-583
- hsa-miR-1276
- hsa-miR-124-3p
- hsa-miR-1284
- hsa-miR-95-3p
- hsa-miR-337-3p
- hsa-miR-576-3p
- hsa-miR-539-5p
